# abnormal pulmonary endothelial cell surface

Organism: Mus musculus
Source: Mouse Genome Informatics, Mammalian Phenotype annotations of single-gene genotypes

altered morphology or area of the semipermeable membrane that encloses the cytoplasm of a pulmonary endothelial cell

Genes whose perturbation gives this phenotype (3):
- Cav1 (caveolin 1, caveolae protein): Cav1<tm1Mls>/Cav1<tm1Mls> PMID:14690422
- Cavin2 (caveolae associated 2): Cavin2<tm1(KOMP)Vlcg>/Cavin2<tm1(KOMP)Vlcg> PMID:23652019
- Plvap (plasmalemma vesicle associated protein): Plvap<tm1.2Rvst>/Plvap<tm1.2Rvst> PMID:23237953

Further genes annotated to more specific terms (2):
Rarb, Wfdc2

Identifier: MP:0003180
Parent terms: is a abnormal pulmonary artery morphology; is a abnormal lung vasculature morphology; is a abnormal vascular endothelial cell morphology
Child terms with annotated genes: decreased pulmonary endothelial cell surface (2)
